Organism: Homo sapiens
Source: Enrichr library Rummagene kinases
Set type: gene sets mined from supplementary tables of open-access papers
Resource: https://rummagene.com/

Genes (160):
MT-CYB, PRKAB1, PPARGC1A, PRKAB2, GNG4, NUCB2, LEP, GNB2, PPP4R3B, PDE3B, PRKAA2, CAMK2G, PPP3CB, CREB3L2, ACACB, PFKFB1, IRS1, CALML4, ITPR2, PLCB4, ADCY1, PHKA2, CREB3, GNG5, PHKA1,
PRMT1, GLP2R, PGAM2, CRH, CREB3L1, ATF4, GCGR, CDO1, PCK1, CREB3L4, CAMK2A, STK11, PHKB, ITPR1, PRKAG3, G6PC3, LDHA, PRKAG2, FGF21, ADCY3, PPP3CA, QDPR, CRY1, PASK, GNG3,
PCK2, SREBF1, LDHAL6A, GNG7, GNG8, GNB1, PPP3R2, CPS1, ADCY4, LDLR, PDHB, ARG1, ISL1, HMGCS2, CPT1C, G6PC2, SIRT1, FBP1, PHKG1, CAMK2B, PRKAG1, PRKACA, CARTPT, AKT2, PPP4R3A,
SERPINE1, PGAM1, LDHB, AQP2, ADCY5, PAX6, ADCY6, GNG13, ADCY7, GNB4, ADCY2, PHKG2, ATF2, GCG, CREB1, PRKAR2A, ASS1, FOXO1, PYGB, PRKACB, G6PC1, PYGL, PLCB1, GNG12, PYGM,
CREB3L3, PPP3R1, GNG11, ITPR3, ACACA, ADCY8, PKM, AKT3, GNG5B, PRKAA1, GYS1, ASL, LDHAL6B, GIP, GNG10, SYT7, PRKAR2B, GCK, PRKAR1A, CREB5, IL6, CRTC2, GLP1R, CALML3, SLC2A2,
VIP, CALML5, CALM3, CYC1, PDHA2, CALM2, PRKAR1B, PGAM4, CREBBP, CPT1A, GNG2, LDHC, GYS2, PPP4C, SIK1, SIK2, CPT1B, CALM1, PPP3CC, CAMK2D, ADCY9, SLC2A1, GHRH, PLCB3, CCNA2,
PPARA, EP300, ADCYAP1, PFKL, GNAQ, RPS6KB1, PLCB2, GNAS, PDHA1, GNB3

Gene set: PMC7005888-41598 2020 58845 MOESM2 ESM.xlsx-Glucagon-AKT1 AKT1
Study: PMC7005888
